congenital myopathy 2B
Xenopus tropicalis, Alliance of Genome Resources disease annotations

A congenital myopathy that is characterized by severe hypotonia with lack of spontaneous movements and respiratory insufficiency, usually leading to death in infancy or early childhood and that has material basis in homozygous or compound heterozygous mutation in the ACTA1 gene on chromosome 1q42.

Identifier: DOID:0081339
Synonyms: autosomal recessive congenital myopathy 2B; CMYO2B; CMYP2B; congenital myopathy 2B, severe infantile, autosomal recessive
Parent terms: is a autosomal recessive disease; is a congenital myopathy
Evidence codes: IEA electronic annotation

Associated genes (2):
- acta1 (actin, alpha 1, skeletal muscle): implicated via orthology, IEA based on ACTA1 (Hsa)
- MGC75582 (MGC75582, possible similarity to act2): implicated via orthology, IEA based on ACTA1 (Hsa)
